Gene list: tenascin
Organism: Homo sapiens
Source: Harmonizome dataset GeneRIF Biological Term Annotations
Set type: biological term
Association: gene-biological term associations from literature-supported statements describing functions of genes
Measurement: association by literature curation

Genes (18):
- TNF (tumor necrosis factor)
- TNR (tenascin R)
- ITGA9 (integrin subunit alpha 9)
- C4A (complement C4A (Chido/Rodgers blood group))
- ETS1 (ETS proto-oncogene 1, transcription factor)
- SDC1 (syndecan 1)
- TNXB (tenascin XB)
- NT5E (5'-nucleotidase ecto)
- CYP21A2 (cytochrome P450 family 21 subfamily A member 2)
- C4B (complement C4B (Chido/Rodgers blood group))
- ITGB1 (integrin subunit beta 1)
- CYP21A1P (cytochrome P450 family 21 subfamily A member 1, pseudogene)
- VCAN (versican)
- ITGA5 (integrin subunit alpha 5)
- ELN (elastin)
- EGFR (epidermal growth factor receptor)
- THBS1 (thrombospondin 1)
- TNC (tenascin C)
